Organism: Escherichia coli K-12
Source: Gene Ontology annotations
Aspect: molecular function
Further genes annotated only to more specific terms: 1802
Evidence codes: IDA direct assay; IEA electronic annotation

Genes annotated directly (1):
- lipB (lipoyl(octanoyl) transferase): enables, IDA PMID:15642479

Genes annotated directly: enables, IEA (219):
accC, aceA, aceB, ada, adiA, alaA, alaC, alkA, allD, AllF, alr, amn, argH, arnA, arnB, aroA, aslB, aspA, aspC, avtA, bioB, bioF, cadA, caiB, caiD,
chbF, cheZ, citC, citE, clsA, clsB, clsC, coaD, cobC, csdA, cysD, cysH, dadX, dcyD, deoB, deoD, dfp, dld, dnaE, edd, entF, epmB, fadB, fhuF, fmt,
folD, frc, fumA, fumB, fumC, garL, gcl, gcvP, glcB, glcD, glcE, glgB, glnA, glyA, gpmA, gpmM, grcA, grxA, grxB, grxC, gshA, gshB, guaB, guaC, hcp,
hcxB, hemL, hemN, hemW, hinT, hisB, hldE, hsdR, hxpB, idi, ilvB, ilvD, ilvE, ilvI, iscS, ispD, kbl, ldcC, leuA, lipA, ltaE, lysA, malY, mdh, melA,
menB, menC, menD, metB, metC, mhpC, mhpD, mhpE, miaB, moaA, mobA, moeB, mtlD, mtn, murA, mutY, nadD, nadR, nnr, nrdD, nrdG, nth, nudL, ogt, otsA,
oxc, paaF, paaG, pabA, pabC, panC, patZ, pdxK, pdxY, pflA, pflB, pflC, pflD, plsX, polA, poxB, ppiB, ppk, prpB, pssA, purB, purD, purE, purN, purT,
puuA, queE, rhaD, rimK, rimO, rlmN, rnm, rtcA, scpA, scpB, selA, speA, speC, speE, speF, sucC, sucD, sufS, tag, tdcE, thiD, thiH, tnaA, tyrB, ubiX,
udp, uvrA, uxuB, wecB, wecE, xapA, xthA, yafD, yagF, yahF, ybaZ, ybdK, ybdN, ybhP, ybiW, ybiY, ycbX, ycdX, ycgM, ycjT, ydcR, yddE, ydeM, ydfI, ydiJ,
yeiQ, yfaU, yfcD, yfdE, ygbL, ygcU, ygdG, ygiQ, yhcC, yhfS, yhfW, yiaK, yieH, yiiM, yjhG, yjiR, yjjW, yrfG, ytjC

GO term: catalytic activity
Catalysis of a biochemical reaction at physiological temperatures. In biologically catalyzed reactions, the reactants are known as substrates, and the catalysts are naturally occurring macromolecular substances known as enzymes. Enzymes possess specific binding sites for substrates, and are usually composed wholly or largely of protein, but RNA that has catalytic activity (ribozyme) is often also regarded as enzymatic.
Identifier: GO:0003824
Synonyms: enzyme activity
Parent terms: is a molecular_function
Child terms with annotated genes: cyclase activity (2); oxidoreductase activity (413); transferase activity (631); hydrolase activity (641); lyase activity (186); isomerase activity (151); ligase activity (105); demethylase activity (1); peptidoglycan muralytic activity (19); catalytic activity, acting on a protein (213); catalytic activity, acting on a nucleic acid (318); deacylase activity (29); non-ribosomal peptide synthetase activity (1)
